microRNA set: GO0043274 phospholipase binding
Species: Homo sapiens
Database: miEAA, miRWalk GO mature

microRNAs (52):
- hsa-miR-30a-5p
- hsa-miR-192-5p
- hsa-miR-7-5p
- hsa-let-7b-5p
- hsa-miR-206
- hsa-miR-26b-5p
- hsa-miR-124-3p
- hsa-miR-320a-3p
- hsa-miR-373-3p
- hsa-miR-17-3p
- hsa-miR-18a-5p
- hsa-miR-1303
- hsa-miR-23a-3p
- hsa-miR-361-5p
- hsa-miR-34b-5p
- hsa-miR-222-3p
- hsa-miR-31-5p
- hsa-miR-100-5p
- hsa-miR-199a-3p
- hsa-miR-193b-3p
- hsa-miR-218-5p
- hsa-miR-877-3p
- hsa-miR-484
- hsa-miR-489-3p
- hsa-miR-221-3p
- hsa-miR-128-3p
- hsa-miR-20a-5p
- hsa-miR-1256
- hsa-miR-375-3p
- hsa-miR-183-5p
- hsa-miR-130a-3p
- hsa-miR-130b-5p
- hsa-miR-155-5p
- hsa-miR-133b
- hsa-miR-17-5p
- hsa-miR-340-5p
- hsa-miR-30c-5p
- hsa-miR-23b-3p
- hsa-miR-1-3p
- hsa-miR-34a-5p
- hsa-let-7d-5p
- hsa-miR-449a
- hsa-miR-34c-5p
- hsa-miR-27b-3p
- hsa-miR-449b-5p
- hsa-miR-181a-5p
- hsa-miR-562
- hsa-miR-101-3p
- hsa-miR-186-5p
- hsa-miR-215-5p
- hsa-miR-16-5p
- hsa-miR-34b-3p
